Folate Alcohol And Cancer Pathway Hypotheses WP1589
Homo sapiens, Enrichr library WikiPathways 2024 Human

Set type: genes taking part in a curated pathway
Resource: https://www.wikipathways.org/

Genes (9):
- ADH5 (alcohol dehydrogenase 5 (class III), chi polypeptide)
- ALDH1A1 (aldehyde dehydrogenase 1 family member A1)
- ALDH1L1 (aldehyde dehydrogenase 1 family member L1)
- CBS (cystathionine beta-synthase)
- CEBPB (CCAAT enhancer binding protein beta)
- CREB1 (cAMP responsive element binding protein 1)
- CYP2E1 (cytochrome P450 family 2 subfamily E member 1)
- MTHFR (methylenetetrahydrofolate reductase)
- MTR (5-methyltetrahydrofolate-homocysteine methyltransferase)
